pustular psoriasis 14
Rattus norvegicus, Alliance of Genome Resources disease annotations

A psoriasis characterized by sudden, repeated episodes of high-grade fever, generalized rash, and disseminated pustules, with hyperleukocytosis and elevated serum levels of C-reactive protein that has material basis in homozygous or compound heterozygous mutation in the IL36RN gene on chromosome 2q14.

Identifier: DOID:0080474
Synonyms: acrodermatitis continua of Hallopeau; ACRODERMATITIS CONTINUA SUPPURATIVA OF HALLOPEAU; acute generalised pustular psoriasis; deficiency of IL-36R antagonist; deficiency of the interleukin-36 receptor antagonist; DITRA
Parent terms: is a psoriasis
Evidence codes: IEA electronic annotation

Associated genes (1):
- Il36rn (interleukin 36 receptor antagonist): implicated via orthology, IEA based on IL36RN (Hsa)
